# chemical compound accumulation: decreased (mannosylinositol phosphorylceramide)

Organism: Saccharomyces cerevisiae S288C
Source: Saccharomyces Genome Database phenotype annotations

Genes whose perturbation gives this phenotype (11):
- SVF1 (Svf1p): null, classical genetics, reduction in the levels of levels of MIPC 44:0;3 and MIPC 44:0;4 PMID:36897280
- TLG2 (t-SNARE syntaxin TLG2): null, classical genetics PMID:18753406
- SLI1 (N-acetyltransferase): null, classical genetics, myriocin (10ng/ml), reduced accumulation of mannose inositol phosphoceramide in the null relative to wt in cells treated PMID:15025559
- SEC17 (alpha-soluble NSF attachment protein SEC17): conditional, classical genetics, elevated temperature (37°C), reduced accumulation of MIPC, as well as M(IP)2C and a subclass of inositolphosphoceramides (IPC/D) PMID:2016333
- CSG2 (mannosylinositol phosphorylceramide synthase regulatory subunit): null, classical genetics PMID:12954640; null, classical genetics, nitrogen starvation, decreased accumulation of mannosylinositol phosphorylceramide PMID:37349354
- SEC12 (Sar family guanine nucleotide exchange factor SEC12): conditional, classical genetics, elevated temperature (37°C), reduction in the levels of levels of MIPC 44:0;3 at elevated temperature PMID:36897280
- STT4 (1-phosphatidylinositol 4-kinase STT4): null, classical genetics, heat shock (38°C), heat shock-induced elevation in ceramide levels is reduced PMID:16847337
- ELO2 (fatty acid elongase ELO2): null, classical genetics, reduced levels of MIPC in the null mutant PMID:28745545
- ELO3 (fatty acid elongase ELO3): null, classical genetics PMID:20182505; null, classical genetics, reduced levels of MIPC in the null mutant PMID:28745545
- ARV1 (sterol homeostasis protein ARV1): null, classical genetics, levels of MIPC ~20% that of wt PMID:18287539
- VPS74 (Vps74p): null, classical genetics PMID:22553352

Parent terms: is a chemical compound accumulation: decreased
